Organism: Homo sapiens
Source: Harmonizome dataset CTD Gene-Chemical Interactions
Set type: chemical
Association: gene-chemical associations by manual literature curation
Measurement: association by literature curation

Genes (16):
- ABCC1 (ATP binding cassette subfamily C member 1 (ABCC1 blood group))
- PRKCA (protein kinase C alpha)
- SLCO1A2 (solute carrier organic anion transporter family member 1A2)
- ABCA8 (ATP binding cassette subfamily A member 8)
- ABCB11 (ATP binding cassette subfamily B member 11)
- ABCC4 (ATP binding cassette subfamily C member 4 (PEL blood group))
- ABCB4 (ATP binding cassette subfamily B member 4)
- OCLN (occludin)
- ABCC3 (ATP binding cassette subfamily C member 3)
- AQP8 (aquaporin 8)
- SLC22A8 (solute carrier family 22 member 8)
- SLCO1B1 (solute carrier organic anion transporter family member 1B1)
- TJP1 (tight junction protein 1)
- ABCC2 (ATP binding cassette subfamily C member 2)
- SLCO1B3 (solute carrier organic anion transporter family member 1B3)
- HGF (hepatocyte growth factor)

Gene list: estradiol-17 beta-glucuronide
Link: http://ctdbase.org/detail.go?type=chem&acc=C025483
